Gene set: GOBP_INTRINSIC_APOPTOTIC_SIGNALING_PATHWAY_BY_P53_CLASS_MEDIATOR
Species: Mus musculus
Database: MSigDB 2026.2.Mm, GO biological process
Description: intrinsic apoptotic signaling pathway by p53 class mediator
Exact source: GO:0072332

Members (89):
- Phlda3 (pleckstrin homology like domain, family A, member 3)
- Prkn (parkin RBR E3 ubiquitin protein ligase)
- Mybbp1a (MYB binding protein (P160) 1a)
- Atad5 (ATPase family, AAA domain containing 5)
- Sh3glb1 (SH3-domain GRB2-like B1 (endophilin))
- Zfp385a (zinc finger protein 385A)
- Brca2 (breast cancer 2, early onset)
- Ddit4 (DNA-damage-inducible transcript 4)
- E2f1 (E2F transcription factor 1)
- Usp28 (ubiquitin specific peptidase 28)
- Rrm2b (ribonucleotide reductase M2 B (TP53 inducible))
- Cep63 (centrosomal protein 63)
- Cdip1 (cell death inducing Trp53 target 1)
- Rpl26 (ribosomal protein L26)
- Ercc2 (excision repair cross-complementing rodent repair deficiency, complementation group 2)
- Bcl2l12 (BCL2 like 12)
- Ddx5 (DEAD box helicase 5)
- Trp53bp2 (transformation related protein 53 binding protein 2)
- Ell3 (elongation factor RNA polymerase II-like 3)
- Hipk2 (homeodomain interacting protein kinase 2)
- Ep300 (E1A binding protein p300)
- Myc (Myc proto-oncogene, bHLH transcription factor)
- Msx1 (msh homeobox 1)
- Shisa5 (shisa family member 5)
- Mdm2 (MDM2 proto-oncogene)
- Usp15 (ubiquitin specific peptidase 15)
- Eda2r (ectodysplasin A2 receptor)
- Pdcd5 (programmed cell death 5)
- Ppef1 (protein phosphatase with EF hand calcium-binding domain 1)
- Pml (promyelocytic leukemia)
- Cd74 (CD74 antigen (invariant polypeptide of major histocompatibility complex, class II antigen-associated))
- Cd44 (CD44 antigen)
- Trp63 (transformation related protein 63)
- Aen (apoptosis enhancing nuclease)
- E2f2 (E2F transcription factor 2)
- Trp53 (transformation related protein 53)
- Marchf7 (membrane associated ring-CH-type finger 7)
- Trp73 (transformation related protein 73)
- Kdm1a (lysine (K)-specific demethylase 1A)
- Pdk2 (pyruvate dehydrogenase kinase, isoenzyme 2)
- Rrp8 (ribosomal RNA processing 8)
- Topors (topoisomerase I binding, arginine/serine-rich)
- Ankrd2 (ankyrin repeat domain 2)
- Tifab (TRAF-interacting protein with forkhead-associated domain, family member B)
- Bbc3 (BCL2 binding component 3)
- Knl1 (kinetochore scaffold 1)
- Sirt1 (sirtuin 1)
- Muc1 (mucin 1, transmembrane)
- Armc10 (armadillo repeat containing 10)
- Mif (macrophage migration inhibitory factor (glycosylation-inhibiting factor))
- Ifi207 (interferon activated gene 207)
- Pou4f1 (POU domain, class 4, transcription factor 1)
- Bok (BCL2-related ovarian killer)
- Chek2 (checkpoint kinase 2)
- Fhit (fragile histidine triad gene)
- Jmy (junction-mediating and regulatory protein)
- Tmem109 (transmembrane protein 109)
- Pmaip1 (phorbol-12-myristate-13-acetate-induced protein 1)
- Bag6 (BCL2-associated athanogene 6)
- Pttg1ip (pituitary tumor-transforming 1 interacting protein)
- Hipk1 (homeodomain interacting protein kinase 1)
- Hint1 (histidine triad nucleotide binding protein 1)
- Bdkrb2 (bradykinin receptor, beta 2)
- Zfp385b (zinc finger protein 385B)
- Ppp2r5c (protein phosphatase 2, regulatory subunit B', gamma)
- Trp53bp1 (transformation related protein 53 binding protein 1)
- Ppp1r13b (protein phosphatase 1, regulatory subunit 13B)
- Rps7 (ribosomal protein S7)
- Hnrnpk (heterogeneous nuclear ribonucleoprotein K)
- Msh2 (mutS homolog 2)
- Rrn3 (RRN3 RNA polymerase I transcription factor homolog (yeast))
- Wwox (WW domain-containing oxidoreductase)
- Pycard (PYD and CARD domain containing)
- Dyrk2 (dual-specificity tyrosine phosphorylation regulated kinase 2)
- Ubb (ubiquitin B)
- Nupr1 (nuclear protein transcription regulator 1)
- Mdm4 (MDM4 regulator of p53)
- Steap3 (STEAP family member 3)
- Snw1 (SNW domain containing 1)
- Stk11 (serine/threonine kinase 11)
- Perp (PERP, TP53 apoptosis effector)
- Casp6 (caspase 6)
- Ifi204 (interferon activated gene 204)
- Rps27l (ribosomal protein S27-like)
- Bcl3 (B cell leukemia/lymphoma 3)
- Pou4f2 (POU domain, class 4, transcription factor 2)
- Triap1 (TP53 regulated inhibitor of apoptosis 1)
- Cdkn1a (cyclin dependent kinase inhibitor 1A)
- Bax (BCL2-associated X protein)
